heterooligomerization
Homo sapiens, Harmonizome dataset GeneRIF Biological Term Annotations

Set type: biological term
Association: gene-biological term associations from literature-supported statements describing functions of genes
Measurement: association by literature curation

Genes (15):
- ADRB2 (adrenoceptor beta 2)
- ADRB3 (adrenoceptor beta 3)
- BRAF (B-Raf proto-oncogene, serine/threonine kinase)
- BRAP (BRCA1 associated protein)
- BSG (basigin (Ok blood group))
- CAV2 (caveolin 2)
- CRYBA1 (crystallin beta A1)
- CRYBB1 (crystallin beta B1)
- FLOT1 (flotillin 1)
- HRH4 (histamine receptor H4)
- MAPK1 (mitogen-activated protein kinase 1)
- MAPK3 (mitogen-activated protein kinase 3)
- OLR1 (oxidized low density lipoprotein receptor 1)
- P2RX7 (purinergic receptor P2X 7)
- RAF1 (Raf-1 proto-oncogene, serine/threonine kinase)
